# FAM161B

Organism: Homo sapiens
Source: miEAA, miRTarBase mature

microRNAs (14):
- hsa-miR-100-3p
- hsa-miR-19a-5p
- hsa-miR-19b-1-5p
- hsa-miR-19b-2-5p
- hsa-miR-3149
- hsa-miR-411-5p
- hsa-miR-4653-3p
- hsa-miR-4735-5p
- hsa-miR-4775
- hsa-miR-539-5p
- hsa-miR-580-3p
- hsa-miR-590-3p
- hsa-miR-6134
- hsa-miR-6880-5p
